Organism: Mus musculus
Source: miEAA, miRTarBase mature

microRNAs (15):
mmu-miR-186-5p mmu-miR-1930-5p mmu-miR-3088-3p mmu-miR-3095-5p mmu-miR-329-3p mmu-miR-345-5p mmu-miR-362-3p mmu-miR-382-5p mmu-miR-433-3p mmu-miR-466i-3p mmu-miR-466m-3p mmu-miR-466o-3p mmu-miR-539-5p mmu-miR-703 mmu-miR-706

microRNA set: 4933427D06Rik
